Organism: Homo sapiens
Source: ChEA3 tissue library, adipose
Content: genes co-expressed with the factor in samples of this tissue

Co-expressed genes (300):
ZFP69B, TSSK5P, TARS1, SHMT2, HOXB9, PDIA4, TWNK, CHEK1, PRPH2, AHRR, NUDT11, LRRC59, C17orf100, RP11-463D19.2, RPL22L1, NIP7, THG1L, ZBTB12, ABCC4, FAM3C2P, RP11-475E11.9, HMGB3, ARL9, PDIA6, DEPDC7,
C8orf48, DPY19L1, POPDC3, AFAP1, IGF2BP3, SAMD15, CTB-60B18.22, RPP40, RPS2, YARS1, ZNF239, DCAF13, MND1, MCTS2, PRKCA, ELOVL4, RPL14P1, PIGW, PAICS, ZNRF2P1, DUX4L50, POGLUT2, CBX8, GPR156, TSR1,
SLC7A11, SMIM13, DUSP5P1, CCDC140, NSF, GPX7, CENPW, EPRS1, CCNE1, PPAT, IKBIP, COA7, CCT5, EIF2S2, CLUL1, RP11-77K12.1, ULBP3, HSPA13, SPOCK1, RP13-401N8.3, PYCR1, NANP, KCNS1, FKBP14, TOX2,
TEKTIP1, SOX12, TAF7L, OSTC, RPL7AP34, IPO7, RUVBL1, RGS7, SARS1, CTPS1, CCT6A, FANCB, OSMR, COL6A1, PARPBP, GTF3C4, DZIP1, METAP1, HPDL, TMEM263, SERPINH1, MTHFD2, IARS1, THAP10, SPATA31H1,
TXNDC5, IGF2BP1, PSAT1, NLN, DUX4L26, GPR39, CDH10, SHLD3, POLR3G, TBL2, VAX2, JPT1, CTD-2616J11.11, COPB2, SET, NAT14, HYOU1, RAET1K, CKS2, RPS19, INTS13, ALG1L6P, CCR10, CALU, RELL2,
P4HB, SRPK1, SLC7A1, RAN, NUFIP1, FTCD, ZNF749, ZNF229, KLF16, SYNGR3, ABCE1, TPMT, STEAP1B, TAF9, TOMM34, LAMB1, PRMT6, FOXE1, EEF2, BEND6, KIF7, RPSA2, ASPHD1, DDX31, DNAAF2,
TRIM61, NOP16, GPX8, GNPNAT1, SLC22A31, ABCF2, RRS1, RP11-16F15.2, SRP72, TIGAR, DDOST, LMAN1, RPL29P19, ZNF215, LMNB2, NEK6, PHLDA2, YIPF5, TEDC2, CCT2, MINPP1, CDCA4, EIF1AXP1, FAF2, LRRC42,
FAM86JP, EMILIN1, EMC1, ITGA2, ADGRF3, CHST10, FAM167A, GJD3, GARS1, FOXL1, NCS1, WASF1, NT5DC2, MSL3B, CCDC138, SSR3, CA5BP1, RPSAP54, SCRN1, MAPK6, MORF4L2, F2R, CFAP300, GANAB, KCNQ5,
VAT1L, RPS3AP5, CKAP4, KCTD17, RPN2, RP11-977G19.10, ETV4, FN1, SARDH, MFAP2, DBF4, MOCOS, HOXC8, HK1, CCIN, CBS, VAV2, STT3A, GAR1, C9orf50, NIPSNAP1, AC243687.1, WDR4, PDLIM4, SLC31A1,
ITM2C, QPCT, KPNA2, DEPDC1B, DYNLT2B, PCDHGA7, MINAR1, IFI27L2, REXO4, MB21D2, DIAPH3, CT62, PPP1R3C, IGF2BP2, TFB1M, UTP18, SRXN1, HARBI1, NHLRC1, IRAK1, C8orf88, TEX30, HPRT1, ATP6V0CP3, IPO5,
HCN2, SEC24D, WNT5A, ARSJ, DBIL5P, RAD51, ADAMTS12, ASNS, ALG2, BAG2, HHIPL1, VEPH1, TMEFF1, FKBP10, RAB34, NPM1, CEP72, KDELR2, UCK2, CLEC11A, RHPN2, CCDC78, COL7A1, RPF2, GUSBP5,
GTPBP4, HAS2, MRGBP, SPDL1, CBARP, SECTM1, ALDH1L2, GPSM1, NOL6, PRNP, CANT1, TRPA1, RP11-178C3.8, NRSN2, ZNF425, GPRIN1, PLEKHN1, CALR, GTF2H3, PIGK, HYCC1, RCC2, ZNF697, MYPN, RPS3AP26

Transcription factor: ZNF560 (zinc finger protein 560)
